GO term: negative regulation of pheromone response MAPK cascade
Species: Aspergillus nidulans FGSC A4
Database: Gene Ontology annotations
Description: Any process that stops, prevents or reduces the frequency, rate or extent of a pheromone response MAPK cascade.
Identifier: GO:0180040
Parent terms: is a negative regulation of MAPK cascade; is a regulation of pheromone response MAPK cascade
Regulates: negatively regulates pheromone response MAPK cascade
Aspect: biological process
Evidence codes: IEA electronic annotation

Genes annotated directly (1):
- ANIA_03090 (guanine nucleotide-binding protein subunit alpha ganA): involved in, IEA
